Phenotype: Bicarbonate-wasting renal tubular acidosis
Species: Homo sapiens
Database: Human Phenotype Ontology gene annotations
Identifier: HP:0004910
Synonyms: HCO3-wasting renal tubular acidosis; Renal bicarbonate wasting
Parent terms: is a Renal tubular acidosis

Genes with this phenotype in their diseases (5):
- EHHADH (enoyl-CoA hydratase and 3-hydroxyacyl CoA dehydrogenase): Primary Fanconi renotubular syndrome (ORPHA:3337, very frequent)
- GATM (glycine amidinotransferase): Primary Fanconi renotubular syndrome (ORPHA:3337, very frequent)
- NDUFAF6 (NADH:ubiquinone oxidoreductase complex assembly factor 6): Primary Fanconi renotubular syndrome (ORPHA:3337, very frequent)
- SLC34A1 (solute carrier family 34 member 1): Primary Fanconi renotubular syndrome (ORPHA:3337, very frequent)
- SLC4A4 (solute carrier family 4 member 4): autosomal recessive proximal renal tubular acidosis (OMIM:604278, 2/2)
